Organism: Mus musculus
Source: MSigDB 2026.2.Mm, Mammalian Phenotype Ontology

Members (6):
- Cldn15 (claudin 15)
- Mad2l2 (MAD2 mitotic arrest deficient-like 2)
- Nkx2-3 (NK2 homeobox 3)
- Sav1 (salvador family WW domain containing 1)
- Tcf7l2 (transcription factor 7 like 2, T cell specific, HMG box)
- Trp73 (transformation related protein 73)

Gene list: MP_ABNORMAL_ENTEROCYTE_CELL_NUMBER
deviation from the normal numbers of enterocytes
Exact source: MP:0000481
